Organism: Homo sapiens
Source: miEAA, NPInter mature

microRNAs (12):
hsa-miR-103a-2-5p hsa-miR-874-3p hsa-miR-503-3p hsa-miR-15b-5p hsa-miR-3064-3p hsa-miR-149-3p hsa-miR-6504-3p hsa-miR-16-1-3p hsa-miR-424-5p hsa-miR-296-3p hsa-miR-497-3p hsa-miR-195-3p

microRNA set: RP11-830F9.7
